ZNF727 (zinc finger protein 727)
Homo sapiens, ChEA3 tissue library, upper GI

Content: genes co-expressed with the factor in samples of this tissue

Co-expressed genes (300):
FAM86KP CCDC196 RP11-407P15.1 RP11-250H24.2 TTC36 SNX18P3 RP11-343C2.9 FTCDNL1 RP11-1305N21.3 HAPSTR1 RP11-274B21.2 LGALS9B HCG22 MALL CATSPERZ GRIFIN IGKV1D-33 MED28P7 ZBTB45P1 TRGV1 RBMY2BP RP1-172N19.1 MAL2 NUP210P3 RP11-132M7.2
RP11-1221G12.2 RP11-100G15.12 MAGEB17 KRT37 AP002884.2 EIF4BP2 ACOT6 ADAM21 XXBAC-BPG32J3.20 RP11-885B4.2 RP11-495P10.10 OOSP1 PPP1R2 CYP4A26P CTD-2575K13.6 BMS1P7 CTD-2547E10.6 RP3-465N24.5 C5orf67 BMS1P3 PRSS51 MT1DP RP11-65N13.6 RP11-403P17.5 HHATL
PFN1P10 ANKRD20A17P OR5BK1P RP11-403I13.9 RP11-141C7.5 AC096579.13 RBMY2CP RBMY2DP RP11-236F9.2 RP11-508N22.9 RP11-1036E20.7 PGBD4P3 RP11-84A14.6 SAA2-SAA4 GPR79P PDZK1P1 RP1-172H20.4 KRT18P60 RP11-369J21.13 FRG2KP AC007272.3 KCNK4 ENPP7P3 AC131097.4 DDIT4L
RP11-303G3.6 CYP4F25P HMGN2P35 AC010547.9 LDHAL6B AP005242.1 KRTAP5-2 IGKJ1 OR52H2P RP11-119J18.1 RP3-511B24.5 SPDYE18 ANTXRLP1 AQP2 KRT18P7 RP11-69H7.2 ANTXRL AC018804.6 DEFB109B IGKJ2 RP11-55J15.2 CLDN34 SAA4 AC010642.2 CPO
CTD-2285G11.1 CDRT15P1 AC004381.8 IGHGP DPPA2P4 GCSHP3 PPP1R2P1 AC027682.1 TRIM17 RP11-73B2.6 RP11-274B21.13 XXBAC-BPG181B23.6 TRGV2 LDC1P UMOD BP-2171C21.2 CH17-478G19.2 HPD TTN NUS1P2 MYBPC1 SPTLC1P1 FAM25BP SERTM2 RNF2P1
RP11-23J9.6 RNY4P13 RPL23AP1 NBPF5P TUBA3E OR10AB1P CTD-2007N20.1 RBMY2AP UBE2L4 FDPSP7 WHR1B SYT14P1 RP11-723O4.3 RP11-50E11.2 IFITM4P AL450992.6 OR7E28P DRC11L AC073464.7 BPIFB9P TUBA3D UBE2L2 RP11-23J9.7 RP11-403I13.4 PARP4P3
MYOT TRGV4 RP11-702H23.2 RP11-58C22.1 AC003958.1 KRT41P RBBP4P2 ST3GAL1P1 SIGLEC22P PPP1R2P2 BMS1P21 TSSK1B UOX TPBGL SIGLEC6 OR8T1P CTC-250P20.2 AGAP13P RP11-231I13.2 SNX18P26 ZBTB32 RP11-262H14.11 IGKJ4 RP11-15B24.3 DUXAP8
RAET1G MRPS6P2 RP11-404P21.9 ENPP7P4 RP11-157L3.6 TRBV27 SFTA3 AC114737.3 RP11-392E22.5 RP11-193F5.4 PCBP2P1 PKD1L3 CTD-2313N18.7 AC093724.2 FAM91A3P OR52V1P AC144568.4 ZNF705EP RP11-690I21.3 TSSK2 KRT8P46 CACNA1S HNRNPA1P7 RP11-848G14.2 SYNM
C3orf85 IL9RP3 RP11-474N8.9 CALML3 RP11-244K5.6 OR6F1 RP11-433C9.3 RP11-119D9.4 TRGV5 RP11-346M5.1 RP11-96A1.4 ZP3RP ORM1 TMSB4XP6 TRGV3 NLRP3P1 OR1H1P KRT8P47 UGT2B27P OR5BA1P RPSAP65 RP11-645C24.4 AC092835.2 RP11-741G21.1 FAM238A
MT1CP NBPF7P RP11-192N10.2 ANKRD18CP IGKV3OR2-268 OR6E1P IMPA1P1 HSFY2 LRRC37A15P XX-FW81066F1.2 UHRF2P1 GAPDHS C3orf80 RP11-403F21.4 CSPG4P13 YWHAEP3 AC007389.1 RP5-1173I20.1 AC012501.3 OR5BT1P REG3G CDRT15 FAM187B2P RP11-81A22.5 RAB40AL
MAFIP IGHE RP11-613H2.1 CLCA3P OPLAH UBE2Q2P11 RPL29P23 FAM90A12 RP11-119F19.4 TEX12 RP11-402G3.3 IFNWP19 LILRA3 DPYS FGL1 MYH7 YTHDF3 NRN1L RP11-106M3.2 RP11-77K12.5 LA16C-306E5.2 OR2C3 RP13-210D15.9 CYP4F29P MRPL35P3
RP11-12A20.11 AF001550.9 TP53TG3D AL365273.1 RP13-210D15.4 RNASE2 FAM25A PCBP2 RP11-402G3.5 PRAC2 GOLGA8M RP11-184J23.2 SLC25A24P1 RP11-618P13.1 LBP FMO2 LMOD1 CAPN3 PRSS44P BEND3P3 FAM25G HSD3BP5 RP11-454P7.3 HCG27 AKR1C8
